Organism: Homo sapiens
Source: Enrichr library Cancer Cell Line Encyclopedia
Set type: genes highly expressed in a cancer cell line relative to other lines
Resource: https://portals.broadinstitute.org/ccle/home

Genes (82):
CAPS2, ZNF876P, FLJ41757, LOC100506561, CHIC1, DCUN1D4, FBXO27, SEC14L4, DRC11, PCDHB6, PDGFRA, ERC1, LOC154092, KCNA6, PDGFB, SUN3, SLC35F6, NSD3, TMEM14B, LINC00471, RASL10A, NEFH, CCNB3, PALM3, PCDH10,
DNAJB7, ZNF677, GUSBP5, NRG2, SIX3, NR2F1, KIFAP3, TBXA2R, LOC643783, SPAG17, MEIOB, MYPN, CFAP70, NALF2, LSM1, C1QB, KLRA1P, LOC100132735, CPLANE1, TMEM121, PCDHAC2, S1PR1, TM2D2, MAGEA4, MAPK11,
NUP155, LINC02145, EID3, INA, SFTA1P, MIR4500HG, MTMR12, SNX12, ZNF354C, BTNL9, ZNF281, ELFN1, BAG4, LOC100506108, MAGEA1, LOC728723, DLGAP1, TMEM267, MYOM1, SLC45A1, ZFR, ZNF442, LOC441666, PADI2, SMCP,
XK, LOC100507477, TAS2R8, KCNG3, NR2F1-AS1, ZNF471, NSUN2

Gene set: NCIH1703 LUNG
